Organism: Homo sapiens
Source: Enrichr library CM4AI U2OS Protein Localization Assemblies
Set type: subunits of a protein complex or assembly
Resource: https://cm4ai.org/

Genes (9):
ECSIT ERAP1 INTS12 NAA35 SLC39A6 TMUB1 TRPM4 TYSND1 UQCC3

Set: PROTEIN PROCESSING AND INTRACELLULAR SIGNALING
